# androgen catabolic process

Organism: Gallus gallus
Source: Gene Ontology annotations
Aspect: biological process
Evidence codes: IEA electronic annotation

The chemical reactions and pathways resulting in the breakdown of androgens, C19 steroid hormones that can stimulate the development of male sexual characteristics.

Genes annotated directly (2):
- SPP1 (secreted phosphoprotein 1): involved in, IEA
- CYP19A1 (cytochrome P450 family 19 subfamily A member 1): involved in, IEA

Identifier: GO:0006710
Synonyms: androgen breakdown; androgen catabolism; androgen degradation
Parent terms: is a steroid catabolic process; is a androgen metabolic process; is a hormone catabolic process
